Organism: Schizosaccharomyces pombe
Source: PomBase single-locus phenotype annotations

Genes whose perturbation gives this phenotype (4):
- set1 (histone H3-K4 methyltransferase Set1): set1delta (deletion, Western blot assay) PMID:15550243; set1delta (deletion, Western blot assay) PMID:28366642; set1delta (deletion, Western blot assay) PMID:25252312
- ash2 (Set1C complex and Lid2 complex subunit Ash2-trithorax family): ash2delta (deletion, Western blot assay) PMID:25252312; ash2delta (deletion, Western blot assay) PMID:25356590
- swd2 (Set1C complex subunit Swd2.1): swd2delta (deletion, Western blot assay) PMID:25356590
- spt5 (DSIF transcription elongation factor complex subunit Spt5): spt5-degron (fusion_or_chimera, Knockdown, Western blot assay) PMID:28366642

Phenotype: abolished histone H3-K4 trimethylation during vegetative growth
A cellular process phenotype observed in the vegetative growth phase of the life cycle in which trimethylation of lysine at position 4 of histone H3 does not occur.
Identifier: FYPO:0004126
Synonyms: abolished histone H3 K4 trimethylation during vegetative growth; abolished histone H3K4me3 during vegetative growth; abolished histone lysine H3 K4 trimethylation during vegetative growth; histone H3-K4 trimethylation abolished during vegetative growth; histone H3-K4 trimethylation absent during vegetative growth
Parent terms: is a abolished histone H3-K4 methylation during vegetative growth
